# MEF-2

Organism: Homo sapiens
Source: Harmonizome dataset MotifMap Predicted Transcription Factor Targets
Set type: transcription factor
Association: target gene-transcription factor associations predicted using known transcription factor binding site motifs
Measurement: association by computational motif search

myelin expression factor 2.  (NCBI Entrez Gene Database, 50804)

Genes (156):
KLHDC3, ADAM23, LOC284648, MLH3, CKMT2, RGS3, HDAC9, PKM, IL10, HCFC1R1, TCF21, CAMTA1, TNS1, CNTN1, WWC1, KTN1, ATP1B2, KCNJ9, PNOC, MIR4285, NEK6, PRMT8, MIR5680, FEZF2, LINC00479,
CTNNB1, HAND1, HJV, TRIM47, RASIP1, GATM, TMOD1, MYL4, NR4A1, LSMEM2, SPEG, CA7, C10orf71, ASB16, KCNN1, RNF207, LOC157273, GADD45A, ARID4A, TMEM182, CLCN1, EVA1B, ARHGEF2, COL8A1, MIR1-1HG,
NAMA, MIR4260, MYH7B, PCBP2, CPEB4, ELAVL4, AAGAB, TRHR, CACNA2D3, LOC100128568, TSPAN1, FOXP2, RASGRP3, CPSF6, NR4A3, LMO7, ZMIZ1, STAC, OXR1, LZTS2, YWHAH, ZDHHC8, PLXND1, SNCB, ARID5B,
CASQ1, SSPN, CPNE2, ARHGAP10, CABIN1, B3GLCT, MIR212, PKIB, ZCCHC4, TUBA4B, CLCN5, MIR4505, BAZ2A, ACVR1B, TEF, POU4F2, CRTAP, XK, DPF3, MAST4, MITF, PDLIM5, SLC2A4, RIIAD1, RAI1,
TNNC1, LGALSL, SLMAP, PHACTR3, SEPT5-GP1BB, CCDC28B, MIR1284, MARCHF11, MIR148B, ENO3, NUDT14, HSPB3, PPP2R3A, ACSL6, PRKACB, SEMA6A, CHKB, SLN, TLE1, NDP, MYL1, FNIP2, SMYD1, NOSTRIN, MGC20647,
SERGEF, CITED2, MAP3K7CL, STAC2, PLCE1, UCN2, MAML2, DAAM2, CFDP1, ARHGAP24, ADCY2, AKT3, LRRC8C, ADRA1A, NBEA, PHKA2, MYADML2, DACT3-AS1, KLHL3, ATP1A2, MYOCD, OLFM1, MIR3684, TRAC, DTNB,
NFAT5, SNORD1B, PLIN2, DUSP8, PRDM1, RGS16
